Disease: microcephaly 29, primary, autosomal recessive
Species: Homo sapiens
Database: GenCC gene-disease validity submissions
Identifier: MONDO:0031060

Genes (1):
- PDCD6IP (programmed cell death 6 interacting protein): strong (autosomal recessive, Labcorp Genetics (formerly Invitae)) PMID:28322231 PMID:32286682; moderate (autosomal recessive, PanelApp Australia) PMID:32286682; moderate (autosomal recessive, LiferaOmics) PMID:32286682 PMID:40897677
